Phenotype: abnormal heart ventricles weight
Species: Mus musculus
Database: Mouse Genome Informatics, Mammalian Phenotype annotations of single-gene genotypes
Description: abnormal average weight of both the left and right ventricles together
Identifier: MP:0012688
Parent terms: is a abnormal heart ventricle size

Genes whose perturbation gives this phenotype (1):
- Ankrd1 (ankyrin repeat domain 1): Ankrd1<tm1.2Jmda>/Ankrd1<tm1.2Jmda> PMID:25452119; Ankrd1<tm1.2Jmda>/Ankrd1<+> PMID:25452119
